positive regulation of membrane permeability
Canis lupus familiaris, Gene Ontology annotations

Any process that activates or increases the frequency, rate or extent of the passage or uptake of molecules by a membrane.

Identifier: GO:1905710
Parent terms: is a regulation of membrane permeability
Child terms with annotated genes: positive regulation of mitochondrial membrane permeability (14)
Aspect: biological process
Evidence codes: IEA electronic annotation

Genes annotated directly (1):
- MYLK3 (myosin light chain kinase 3): involved in, IEA

Further genes annotated to more specific terms (14):
- HIP1R (huntingtin interacting protein 1 related)
- BLOC1S2 (biogenesis of lysosomal organelles complex 1 subunit 2)
- PPIF (peptidylprolyl isomerase F)
- A0A8I3PVH6
- BNIP3L (BCL2 interacting protein 3 like)
- GSK3B (glycogen synthase kinase 3 beta)
- ZNF205 (zinc finger protein 205)
- ATF2 (activating transcription factor 2)
- LRRK2 (leucine rich repeat kinase 2)
- A0A8I3MHY8
- SPG7 (SPG7 matrix AAA peptidase subunit, paraplegin)
- STPG1 (sperm tail PG-rich repeat containing 1)
- GSK3A (glycogen synthase kinase 3 alpha)
- BNIP3 (BCL2 interacting protein 3)
